Organism: Homo sapiens
Source: Harmonizome dataset WikiPathways Pathways 2024
Set type: pathway
Association: protein-pathway associations from curated pathways
Measurement: association by literature curation

Genes (11):
AGXT, ALDH4A1, DAO, GOT2, GRHPR, HAO1, HOGA1, LDHA, PRODH2, PXMP2, SLC26A1

Gene set: Glyoxylate metabolism
Link: https://www.wikipathways.org/pathways/WP5166.html
